# 1-phosphatidylinositol-3-kinase activity

Organism: Drosophila melanogaster
Source: Gene Ontology annotations
Aspect: molecular function
Evidence codes: IBA biological aspect of ancestor; IDA direct assay; IEA electronic annotation; ISS sequence or structural similarity; NAS non-traceable author statement

Catalysis of the reaction: a 1-phosphatidyl-1D-myo-inositol + ATP = a 1-phosphatidyl-1D-myo-inositol 3-phosphate + ADP + H+.

Genes annotated directly (3):
- Pi3K59F (Phosphatidylinositol 3-kinase 59F): enables, IDA PMID:9032475; IEA; IBA; ISS PMID:9255069
- Pi3K68D (Phosphatidylinositol 3-kinase 68D): enables, IDA PMID:14701751; IDA PMID:8749393; IEA; IBA
- Pi3K92E (Phosphatidylinositol 3-kinase 92E): enables, IDA PMID:17041587; IDA PMID:8978685; IDA PMID:9169420; IEA; 1 more

Complexes and other annotated entities (2):
- Class IA phosphatidylinositol 3-kinase complex: enables, IDA PMID:9169420
- Phosphatidylinositol 3-kinase complex, class III, ATG14 variant: enables, NAS PMID:22562043

Identifier: GO:0016303
Synonyms: 1-phosphatidylinositol 3-kinase activity; PI3-kinase activity; PI3K; PtdIns-3-kinase activity
Parent terms: is a phosphatidylinositol kinase activity
